Gene set: phosphatidylinositol biosynthetic process (GO:0006661)
Species: Saccharomyces cerevisiae
Database: YeastEnrichr library GO Biological Process 2018
Set type: genes annotated to a Gene Ontology biological process

Genes (30):
CWH43, GPI13, CDC1, DPM1, VPS34, GPI15, GPI1, GWT1, PIS1, GPI10, GPI19, PBN1, CMD1, GPI11, MCD4, PGA1, GPI18, TED1, VAC14, SPT14, GPI2, ERI1, GUP1, GPI14, SMP3,
GPI12, VPS30, PER1, LAS21, ARV1
